# microspike (GO:0044393)

Organism: Homo sapiens
Source: miEAA, GO Annotations indirect mature

microRNAs (123):
hsa-miR-1207-5p, hsa-miR-1225-3p, hsa-miR-1233-3p, hsa-miR-124-5p, hsa-miR-1247-3p, hsa-miR-133a-3p, hsa-miR-133a-5p, hsa-miR-133b, hsa-miR-143-3p, hsa-miR-145-5p, hsa-miR-17-3p, hsa-miR-184, hsa-miR-185-3p, hsa-miR-1908-5p, hsa-miR-1909-3p, hsa-miR-190a-5p, hsa-miR-190b-5p, hsa-miR-1915-3p, hsa-miR-200b-3p, hsa-miR-2115-5p, hsa-miR-214-3p, hsa-miR-218-5p, hsa-miR-221-3p, hsa-miR-24-3p, hsa-miR-26b-5p,
hsa-miR-299-3p, hsa-miR-29a-3p, hsa-miR-29b-3p, hsa-miR-29c-3p, hsa-miR-30a-5p, hsa-miR-3180, hsa-miR-3180-3p, hsa-miR-3180-5p, hsa-miR-3196, hsa-miR-326, hsa-miR-335-5p, hsa-miR-3619-5p, hsa-miR-3652, hsa-miR-3663-3p, hsa-miR-3689a-5p, hsa-miR-3689b-5p, hsa-miR-3689d, hsa-miR-3689e, hsa-miR-3689f, hsa-miR-3919, hsa-miR-4265, hsa-miR-4283, hsa-miR-4284, hsa-miR-429, hsa-miR-4296,
hsa-miR-431-5p, hsa-miR-4322, hsa-miR-4430, hsa-miR-4446-3p, hsa-miR-4489, hsa-miR-4492, hsa-miR-4498, hsa-miR-4505, hsa-miR-4533, hsa-miR-4649-3p, hsa-miR-4656, hsa-miR-4673, hsa-miR-4677-3p, hsa-miR-4679, hsa-miR-4681, hsa-miR-4685-5p, hsa-miR-4705, hsa-miR-4706, hsa-miR-4707-5p, hsa-miR-4722-5p, hsa-miR-4731-5p, hsa-miR-4736, hsa-miR-4747-5p, hsa-miR-4749-5p, hsa-miR-4763-3p,
hsa-miR-4770, hsa-miR-4804-5p, hsa-miR-5001-5p, hsa-miR-5008-5p, hsa-miR-501-3p, hsa-miR-502-3p, hsa-miR-5088-5p, hsa-miR-509-3p, hsa-miR-5196-5p, hsa-miR-520a-5p, hsa-miR-525-5p, hsa-miR-539-5p, hsa-miR-5787, hsa-miR-583, hsa-miR-6085, hsa-miR-6088, hsa-miR-6134, hsa-miR-6501-3p, hsa-miR-654-3p, hsa-miR-663a, hsa-miR-665, hsa-miR-6721-5p, hsa-miR-6722-3p, hsa-miR-6746-3p, hsa-miR-6764-5p,
hsa-miR-6784-3p, hsa-miR-6787-5p, hsa-miR-6792-5p, hsa-miR-6801-5p, hsa-miR-6802-3p, hsa-miR-6805-5p, hsa-miR-6807-5p, hsa-miR-6813-5p, hsa-miR-6816-5p, hsa-miR-6837-5p, hsa-miR-6840-3p, hsa-miR-6846-5p, hsa-miR-6848-5p, hsa-miR-6851-5p, hsa-miR-6862-3p, hsa-miR-6880-5p, hsa-miR-7113-5p, hsa-miR-7150, hsa-miR-7162-3p, hsa-miR-760, hsa-miR-761, hsa-miR-762, hsa-miR-7847-3p
